Organism: Danio rerio
Source: Alliance of Genome Resources disease annotations
Evidence codes: IEA electronic annotation

Associated genes (1):
- cd2ap (CD2 associated protein): implicated via orthology, IEA based on CD2AP (Hsa), Cd2ap (Mmu)

Disease: focal segmental glomerulosclerosis 3
A focal segmental glomerulosclerosis that has material basis in loss of function mutation in the CD2AP gene on chromosome 6p12.3.
Identifier: DOID:0112245
Synonyms: CD2AP-related condition; FSGS3
Parent terms: is a autosomal genetic disease; is a focal segmental glomerulosclerosis
